# PMC6804573-fonc-09-01011.nxml--Up-regulated

Organism: Homo sapiens
Source: Enrichr library Rummagene signatures
Set type: gene sets mined from supplementary tables of open-access papers
Resource: https://rummagene.com/

Labelled up (29):
- ANLN (anillin, actin binding protein)
- CDCA7 (cell division cycle associated 7)
- CEACAM1 (CEA cell adhesion molecule 1)
- CEACAM5 (CEA cell adhesion molecule 5)
- CEACAM6 (CEA cell adhesion molecule 6)
- CEACAM7 (CEA cell adhesion molecule 7)
- COL10A1 (collagen type X alpha 1 chain)
- COL11A1 (collagen type XI alpha 1 chain)
- COL1A1 (collagen type I alpha 1 chain)
- CTHRC1 (collagen triple helix repeat containing 1)
- CXCL14 (C-X-C motif chemokine ligand 14)
- GJB2 (gap junction protein beta 2)
- GREM1 (gremlin 1, DAN family BMP antagonist)
- HS6ST2 (heparan sulfate 6-O-sulfotransferase 2)
- MMP1 (matrix metallopeptidase 1)
- MMP12 (matrix metallopeptidase 12)
- PSAT1 (phosphoserine aminotransferase 1)
- PSG1 (pregnancy specific beta-1-glycoprotein 1)
- PSG3 (pregnancy specific beta-1-glycoprotein 3)
- PSG4 (pregnancy specific beta-1-glycoprotein 4)
- PSG6 (pregnancy specific beta-1-glycoprotein 6)
- PSG7 (pregnancy specific beta-1-glycoprotein 7)
- PSG8 (pregnancy specific beta-1-glycoprotein 8)
- PSG9 (pregnancy specific beta-1-glycoprotein 9)
- RRM2 (ribonucleotide reductase regulatory subunit M2)
- SPINK1 (serine peptidase inhibitor Kazal type 1)
- SPP1 (secreted phosphoprotein 1)
- TMPRSS4 (transmembrane serine protease 4)
- TOP2A (DNA topoisomerase II alpha)

Study: PMC6804573
